CRYBA4 (Homo sapiens): relations recorded in curated interaction databases

CRYBA4 interacts with APAF1 (IntAct/BioGRID) [PMID 28514442]; C1orf94 (IntAct/BioGRID) [PMID 25910212]; CCDC33 (IntAct/BioGRID) [PMID 25910212]; CEP76 (IntAct/BioGRID) [PMID 25416956, 25910212, 31515488]; COPS8 (BioGRID) [PMID 33961781]; CRYAA (IntAct) [PMID 31254514]; CRYBB1 (IntAct/HPRD) [PMID 17662718, 31254514]; CRYBB2 (IntAct/HPRD) [PMID 17662718]; CUL4A (IntAct/BioGRID) [PMID 28514442, 33961781]; CUL4B (IntAct/BioGRID) [PMID 28514442, 33961781]; DDB2 (IntAct/BioGRID) [PMID 28514442, 33961781]; DISC1 (IntAct/BioGRID) [PMID 28514442]; EFEMP1 (IntAct/BioGRID) [PMID 25910212]; EML5 (IntAct/BioGRID) [PMID 28514442, 33961781]; EXPH5 (BioGRID) [PMID 33961781]; FHL5 (IntAct/BioGRID) [PMID 25910212]; FOXF2 (IntAct/BioGRID) [PMID 28514442, 33961781]; GLI1 (IntAct/BioGRID) [PMID 25910212]; GTF3C1 (BioGRID) [PMID 33961781]; IKZF3 (IntAct/BioGRID) [PMID 25910212]; MIF4GD (IntAct/BioGRID) [PMID 25910212]; MKS1 (IntAct/BioGRID) [PMID 28514442]; ORC2 (BioGRID) [PMID 33961781]; PPOX (IntAct/BioGRID) [PMID 28514442]; PRR22 (BioGRID) [PMID 25910212].
CRYBA4 interacts with RBP4 (IntAct/BioGRID) [PMID 28514442, 33961781]; RICTOR (IntAct/BioGRID) [PMID 28514442, 33961781]; SBF1 (BioGRID) [PMID 33961781]; SMARCD1 (BioGRID) [PMID 33961781]; STX11 (IntAct/BioGRID) [PMID 25910212]; TCF7L2 (BioGRID) [PMID 33961781]; TJP1 (IntAct/BioGRID) [PMID 28514442, 33961781]; TRIP6 (IntAct/BioGRID) [PMID 25910212]; UBB (IntAct/BioGRID) [PMID 28514442, 33961781]; ZNF195 (BioGRID) [PMID 33961781].